Organism: Homo sapiens
Source: Harmonizome dataset HMDB Metabolites of Enzymes
Set type: metabolite
Association: protein-metabolite associations by manual literature curation
Measurement: association by literature curation

Genes (34):
- APOA1 (apolipoprotein A1)
- APOA4 (apolipoprotein A4)
- APOA5 (apolipoprotein A5)
- APOB (apolipoprotein B)
- APOC3 (apolipoprotein C3)
- APOE (apolipoprotein E)
- CD36 (CD36 molecule (CD36 blood group))
- CEL (carboxyl ester lipase)
- CES1 (carboxylesterase 1)
- CETP (cholesteryl ester transfer protein)
- CPT1A (carnitine palmitoyltransferase 1A)
- CPT1B (carnitine palmitoyltransferase 1B)
- CPT2 (carnitine palmitoyltransferase 2)
- DGAT1 (diacylglycerol O-acyltransferase 1)
- DGAT2 (diacylglycerol O-acyltransferase 2)
- LIPA (lipase A, lysosomal acid type)
- LIPC (lipase C, hepatic type)
- LIPE (lipase E, hormone sensitive type)
- LIPF (lipase F, gastric type)
- LIPG (lipase G, endothelial type)
- LPL (lipoprotein lipase)
- MGLL (monoglyceride lipase)
- MOGAT1 (monoacylglycerol O-acyltransferase 1)
- MOGAT2 (monoacylglycerol O-acyltransferase 2)
- MOGAT3 (monoacylglycerol O-acyltransferase 3)
- MTTP (microsomal triglyceride transfer protein)
- P4HB (prolyl 4-hydroxylase subunit beta)
- PLB1 (phospholipase B1)
- PNLIP (pancreatic lipase)
- PNLIPRP1 (pancreatic lipase related protein 1)
- PNLIPRP2 (pancreatic lipase related protein 2 (gene/pseudogene))
- PNPLA3 (patatin like domain 3, 1-acylglycerol-3-phosphate O-acyltransferase)
- PNPLA4 (patatin like domain 4, phospholipase and triacylglycerol lipase)
- SLC27A1 (solute carrier family 27 member 1)

Set: TG(20:3(5Z,8Z,11Z)/22:4(7Z,10Z,13Z,16Z)/20:4(5Z,8Z,11Z,14Z))
Link: http://www.hmdb.ca/metabolites/HMDB51254
